Organism: Homo sapiens
Source: Harmonizome dataset GeneRIF Biological Term Annotations
Set type: biological term
Association: gene-biological term associations from literature-supported statements describing functions of genes
Measurement: association by literature curation

Genes (41):
ADAM17, ADCYAP1, AQP5, ASIC3, CD55, CFTR, CLDN2, CLDN4, CNKSR3, CXCL11, CXCR1, CXCR2, F2R, F2RL1, GCG, HBEGF, HEPH, IFNG, IL18, KCNN2, KCNQ1, MAPK1, MAPK3, MAPK7, MT3,
MYLK, OCLN, P2RY2, PLA2G4A, PRKCA, SCNN1A, SIRPB1, SLC12A2, SLC26A9, SLC28A3, SLC4A4, SYMPK, TIMP3, TNF, TRPM6, VIP

Gene list: transepithelial
